Organism: Homo sapiens
Source: Enrichr library Rare Diseases GeneRIF Gene Lists
Set type: genes associated with a disease
Resource: https://www.ncbi.nlm.nih.gov/gene/about-generif

Genes (15):
- BRAF (B-Raf proto-oncogene, serine/threonine kinase)
- CTHRC1 (collagen triple helix repeat containing 1)
- DCP1A (decapping mRNA 1A)
- ESR1 (estrogen receptor 1)
- GPNMB (glycoprotein nmb)
- KIT (KIT proto-oncogene, receptor tyrosine kinase)
- MAML2 (mastermind like transcriptional coactivator 2)
- MME (membrane metalloendopeptidase)
- MUC1 (mucin 1, cell surface associated)
- NCOR2 (nuclear receptor corepressor 2)
- NCSTN (nicastrin)
- NRAS (NRAS proto-oncogene, GTPase)
- OSMR (oncostatin M receptor)
- PDGFRA (platelet derived growth factor receptor alpha)
- WFDC2 (WAP four-disulfide core domain 2)

Gene set: Primary gastrointestinal melanoma
